# MAST4

Organism: Homo sapiens
Source: miEAA, NPInter mature

microRNAs (29):
hsa-miR-3137, hsa-miR-3132, hsa-miR-5688, hsa-miR-495-3p, hsa-miR-501-3p, hsa-miR-138-2-3p, hsa-miR-30e-3p, hsa-miR-499a-3p, hsa-miR-137-3p, hsa-miR-367-3p, hsa-miR-4303, hsa-miR-30c-1-3p, hsa-miR-324-3p, hsa-miR-4299, hsa-miR-363-3p, hsa-miR-30b-3p, hsa-miR-32-3p, hsa-miR-30d-3p, hsa-miR-548q, hsa-miR-3160-3p, hsa-miR-25-3p, hsa-miR-30a-3p, hsa-miR-92a-1-5p, hsa-miR-27b-3p, hsa-miR-22-3p,
hsa-miR-139-3p, hsa-miR-218-1-3p, hsa-miR-92b-3p, hsa-miR-558
